Influenza A virus (A/Korea/426/1968(H2N2)) nonstructural protein 1 (gene: NS1)
Homo sapiens, Enrichr library Virus-Host PPI P-HIPSTer 2020

Set type: human proteins that interact, or are predicted to interact, with a virus or viral protein
Resource: http://phipster.org/

Genes (45):
- STAT1 (signal transducer and activator of transcription 1)
- CAPN2 (calpain 2)
- CENPA (centromere protein A)
- YWHAH (tyrosine 3-monooxygenase/tryptophan 5-monooxygenase activation protein eta)
- YWHAQ (tyrosine 3-monooxygenase/tryptophan 5-monooxygenase activation protein theta)
- ARHGEF4 (Rho guanine nucleotide exchange factor 4)
- TERF2 (telomeric repeat binding factor 2)
- GRB2 (growth factor receptor bound protein 2)
- WDR5 (WD repeat domain 5)
- STAT3 (signal transducer and activator of transcription 3)
- ITGA4 (integrin subunit alpha 4)
- TARS1 (threonyl-tRNA synthetase 1)
- RAD23B (RAD23 nucleotide excision repair protein B)
- YWHAG (tyrosine 3-monooxygenase/tryptophan 5-monooxygenase activation protein gamma)
- ACBD7 (acyl-CoA binding domain containing 7)
- MEF2A (myocyte enhancer factor 2A)
- SFN (stratifin)
- YWHAB (tyrosine 3-monooxygenase/tryptophan 5-monooxygenase activation protein beta)
- VCAM1 (vascular cell adhesion molecule 1)
- TAF9B (TATA-box binding protein associated factor 9b)
- CD8A (CD8 subunit alpha)
- UBD (ubiquitin like modifier D)
- HSPA4 (heat shock protein family A (Hsp70) member 4)
- DUSP22 (dual specificity phosphatase 22)
- CTNNB1 (catenin beta 1)
- TERF1 (telomeric repeat binding factor 1)
- CUL3 (cullin 3)
- HGS (hepatocyte growth factor-regulated tyrosine kinase substrate)
- EGFR (epidermal growth factor receptor)
- TPM1 (tropomyosin 1)
- ELAVL1 (ELAV like RNA binding protein 1)
- FN1 (fibronectin 1)
- YWHAE (tyrosine 3-monooxygenase/tryptophan 5-monooxygenase activation protein epsilon)
- BAG3 (BAG cochaperone 3)
- SUMO2 (small ubiquitin like modifier 2)
- BRCA1 (BRCA1 DNA repair associated)
- APP (amyloid beta precursor protein)
- YWHAZ (tyrosine 3-monooxygenase/tryptophan 5-monooxygenase activation protein zeta)
- SPTBN1 (spectrin beta, non-erythrocytic 1)
- DSP (desmoplakin)
- SRC (SRC proto-oncogene, non-receptor tyrosine kinase)
- CHD1 (chromodomain helicase DNA binding protein 1)
- EP300 (EP300 lysine acetyltransferase)
- UBC (ubiquitin C)
- CPSF4 (cleavage and polyadenylation specific factor 4)
